Ooceraea biroi: curated Gene Ontology annotations
Source: UniProt-GOA
Evidence codes: IMP mutant phenotype

olfactory receptor activity (molecular function, GO:0004984)
- Orco (Odorant receptor coreceptor): enables, IMP PMID:28802042

antennal development (biological process, GO:0007469)
- Orco: involved in, IMP PMID:28802042

detection of chemical stimulus involved in sensory perception of smell (biological process, GO:0050911)
- Orco: involved in, IMP PMID:28802042

detection of pheromone (biological process, GO:0043695)
- Orco: involved in, IMP PMID:28802042

olfactory behavior (biological process, GO:0042048)
- Orco: involved in, IMP PMID:28802042

response to pheromone (biological process, GO:0019236)
- Orco: involved in, IMP PMID:28802042

social behavior (biological process, GO:0035176)
- Orco: involved in, IMP PMID:28802042
